microRNA set: RP5-1142A6.9
Species: Homo sapiens
Database: miEAA, NPInter precursor

microRNAs (1):
- hsa-mir-98
